Set: Synaptic vesicle pathway
Species: Homo sapiens
Database: Harmonizome dataset WikiPathways Pathways 2024
Link: https://www.wikipathways.org/pathways/WP2267.html
Set type: pathway
Association: protein-pathway associations from curated pathways
Measurement: association by literature curation

Genes (51):
- AP2A1 (adaptor related protein complex 2 subunit alpha 1)
- UNC13A (unc-13 homolog A)
- SLC17A7 (solute carrier family 17 member 7)
- CLN8 (CLN8 transmembrane ER and ERGIC protein)
- RIMS1 (regulating synaptic membrane exocytosis 1)
- SLC18A3 (solute carrier family 18 member A3)
- NAPA (NSF attachment protein alpha)
- DNM1 (dynamin 1)
- SLC6A4 (solute carrier family 6 member 4)
- STX1B (syntaxin 1B)
- SYN2 (synapsin II)
- STX3 (syntaxin 3)
- UNC13B (unc-13 homolog B)
- VAMP2 (vesicle associated membrane protein 2)
- STXBP1 (syntaxin binding protein 1)
- CPLX1 (complexin 1)
- SLC25A4 (solute carrier family 25 member 4)
- DNM2 (dynamin 2)
- CACNA1A (calcium voltage-gated channel subunit alpha1 A)
- CLTC (clathrin heavy chain)
- SNAP25 (synaptosome associated protein 25)
- SYN1 (synapsin I)
- SYN3 (synapsin III)
- AP2A2 (adaptor related protein complex 2 subunit alpha 2)
- SYT1 (synaptotagmin 1)
- SLC18A1 (solute carrier family 18 member A1)
- RAB3A (RAB3A, member RAS oncogene family)
- AP2S1 (adaptor related protein complex 2 subunit sigma 1)
- SLC1A3 (solute carrier family 1 member 3)
- DNM3 (dynamin 3)
- SLC38A1 (solute carrier family 38 member 1)
- STX2 (syntaxin 2)
- CLTA (clathrin light chain A)
- CACNA1B (calcium voltage-gated channel subunit alpha1 B)
- SLC17A8 (solute carrier family 17 member 8)
- SYP (synaptophysin)
- AP2B1 (adaptor related protein complex 2 subunit beta 1)
- SLC18A2 (solute carrier family 18 member A2)
- ATP1A2 (ATPase Na+/K+ transporting subunit alpha 2)
- CPLX2 (complexin 2)
- SLC17A6 (solute carrier family 17 member 6)
- SLC22A3 (solute carrier family 22 member 3)
- DNM1L (dynamin 1L)
- UNC13C (unc-13 homolog C)
- SLC32A1 (solute carrier family 32 member 1)
- CLTCL1 (clathrin heavy chain like 1)
- NSF (N-ethylmaleimide sensitive factor, vesicle fusing ATPase)
- AP2M1 (adaptor related protein complex 2 subunit mu 1)
- CPLX3 (complexin 3)
- STX1A (syntaxin 1A)
- PARK7 (Parkinsonism associated deglycase)
